PMC2937064__F1
Homo sapiens, Harmonizome dataset PFOCR Pathway Figure Associations 2023

Leptin, IGFBP3, and rapamycin suppress the IGF-1 signaling pathway to preserve naïve T cells and promote longevity (Pathway Figure Optical Character Recognition, )

Study: PMC2937064
Link: https://pfocr.wikipathways.org/figures/PMC2937064__F1.html
Set type: pathway

Genes (7):
CD27, IGF1, IGFBP3, JAK2, MTOR, PDK1, STAT3
